Inborn Errors of Metabolism
Homo sapiens, DisGeNET, all sources

UMLS: C0025521
Class: Disease or Syndrome; Congenital Abnormality

Score 0.3 or more (17):
MMUT, ITPA, CES1, DHFR, DIO1, LDHB, LEPR, MYO5B, PLA2G4A, ABCD4, SLC2A1, SERPINA7, TPI1, PLA2G7, SELENBP1, ADAMTSL2, AGXT2

Score 0.1 to 0.3 (1):
- MOCS2 (molybdenum cofactor synthesis 2)

Score below 0.1, mostly text-mined (101):
- ALPL (alkaline phosphatase, biomineralization associated)
- PAH (phenylalanine hydroxylase)
- CBS (cystathionine beta-synthase)
- STS (steroid sulfatase)
- LOC102724560 (cystathionine beta-synthase like)
- ACADM (acyl-CoA dehydrogenase medium chain)
- ACY1 (aminoacylase 1)
- CYP27A1 (cytochrome P450 family 27 subfamily A member 1)
- ECHS1 (enoyl-CoA hydratase, short chain 1)
- GALT (galactose-1-phosphate uridylyltransferase)
- GCDH (glutaryl-CoA dehydrogenase)
- GLA (galactosidase alpha)
- HGD (homogentisate 1,2-dioxygenase)
- OTC (ornithine transcarbamylase)
- ACAT1 (acetyl-CoA acetyltransferase 1)
- ADSL (adenylosuccinate lyase)
- ASS1 (argininosuccinate synthase 1)
- CA2 (carbonic anhydrase 2)
- G6PD (glucose-6-phosphate dehydrogenase)
- GALE (UDP-galactose-4-epimerase)
- HMBS (hydroxymethylbilane synthase)
- HPRT1 (hypoxanthine phosphoribosyltransferase 1)
- IDUA (alpha-L-iduronidase)
- SERPINA1 (serpin family A member 1)
- RPS27 (ribosomal protein S27)
- TTK (TTK protein kinase)
- UROS (uroporphyrinogen III synthase)
- MLYCD (malonyl-CoA decarboxylase)
- DMGDH (dimethylglycine dehydrogenase)
- MPEG1 (macrophage expressed 1)
- AGXT (alanine--glyoxylate aminotransferase)
- ARG1 (arginase 1)
- ASNS (asparagine synthetase (glutamine-hydrolyzing))
- ASPA (aspartoacylase)
- ATP7B (ATPase copper transporting beta)
- SLC25A20 (solute carrier family 25 member 20)
- CHKB (choline kinase beta)
- DPYD (dihydropyrimidine dehydrogenase)
- TYMP (thymidine phosphorylase)
- FAH (fumarylacetoacetate hydrolase)
- FXN (frataxin)
- FUT1 (fucosyltransferase 1 (H blood group))
- SLC37A4 (solute carrier family 37 member 4)
- GALK1 (galactokinase 1)
- GH1 (growth hormone 1)
- GK (glycerol kinase)
- GLB1 (galactosidase beta 1)
- GLS (glutaminase)
- GPD1 (glycerol-3-phosphate dehydrogenase 1)
- HSD17B10 (hydroxysteroid 17-beta dehydrogenase 10)
- HADHA (hydroxyacyl-CoA dehydrogenase trifunctional multienzyme complex subunit alpha)
- HEXA (hexosaminidase subunit alpha)
- HEXB (hexosaminidase subunit beta)
- LCAT (lecithin-cholesterol acyltransferase)
- MRC1 (mannose receptor C-type 1)
- MTHFD1 (methylenetetrahydrofolate dehydrogenase, cyclohydrolase and formyltetrahydrofolate synthetase 1)
- MTHFR (methylenetetrahydrofolate reductase)
- MUC1 (mucin 1, cell surface associated)
- MVK (mevalonate kinase)
- NPC1 (NPC intracellular cholesterol transporter 1)
- OAT (ornithine aminotransferase)
- PDHA1 (pyruvate dehydrogenase E1 subunit alpha 1)
- PMM2 (phosphomannomutase 2)
- PRL (prolactin)
- PSD (pleckstrin and Sec7 domain containing)
- SLC10A1 (solute carrier family 10 member 1)
- SMPD1 (sphingomyelin phosphodiesterase 1)
- SUOX (sulfite oxidase)
- TAT (tyrosine aminotransferase)
- TAFAZZIN (tafazzin, phospholipid-lysophospholipid transacylase)
- TCN2 (transcobalamin 2)
- TKT (transketolase)
- ZNF185 (zinc finger protein 185 with LIM domain)
- TNKS (tankyrase)
- SGPL1 (sphingosine-1-phosphate lyase 1)
- SLC28A1 (solute carrier family 28 member 1)
- PPIG (peptidylprolyl isomerase G)
- SCO2 (synthesis of cytochrome C oxidase 2)
- SLC25A13 (solute carrier family 25 member 13)
- KIFBP (kinesin family binding protein)
- HIBCH (3-hydroxyisobutyryl-CoA hydrolase)
- FGF21 (fibroblast growth factor 21)
- GNMT (glycine N-methyltransferase)
- HTRA2 (HtrA serine peptidase 2)
- HAO2 (hydroxyacid oxidase 2)
- LIPT1 (lipoyltransferase 1)
- TBC1D24 (TBC1 domain family member 24)
- HAO1 (hydroxyacid oxidase 1)
- COQ9 (coenzyme Q9)
- SLC5A7 (solute carrier family 5 member 7)
- PANK2 (pantothenate kinase 2)
- FLAD1 (flavin adenine dinucleotide synthetase 1)
- SLC46A1 (solute carrier family 46 member 1)
- LYPD4 (LY6/PLAUR domain containing 4)
- NAGS (N-acetylglutamate synthase)
- MMAA (metabolism of cobalamin associated A)
- ACSF3 (acyl-CoA synthetase family member 3)
- H19 (H19 imprinted maternally expressed transcript)
- SUMF1 (sulfatase modifying factor 1)
- ALG11 (ALG11 alpha-1,2-mannosyltransferase)
- LINC01672 (long independently transcribed non-coding RNA 1672)
